# pulmonary emphysema

Organism: Drosophila melanogaster
Source: Alliance of Genome Resources disease annotations
Evidence codes: IEA electronic annotation

A chronic obstructive pulmonary disease that is characterized by permanent enlargement of air spaces distal to the terminal bronchioles and the destruction of the alveolar walls.

Associated genes (43):
- Spn88Ea (Serpin 88Ea): implicated via orthology, IEA based on SERPINA1 (Hsa)
- Jheh2 (Juvenile hormone epoxide hydrolase 2): implicated via orthology, IEA based on EPHX1 (Hsa)
- Spn42Dd (Serpin 42Dd): implicated via orthology, IEA based on SERPINA1 (Hsa)
- Keap1 (Keap1): marker via orthology, IEA based on KEAP1 (Hsa)
- Gclc (Glutamate-cysteine ligase catalytic subunit): implicated via orthology, IEA based on Gclc (Rno)
- Tollo (tollo): implicated via orthology, IEA based on Tlr4 (Mmu)
- Spn55B (Serpin 55B): implicated via orthology, IEA based on SERPINA1 (Hsa)
- Spn27A (Serpin 27A): implicated via orthology, IEA based on SERPINA1 (Hsa)
- sr (stripe): marker via orthology, IEA based on EGR1 (Hsa)
- CtsL3 (Cathepsin L3): marker via orthology, IEA based on CTSS (Hsa)
- Spn28Da (Serpin 28Da): implicated via orthology, IEA based on SERPINA1 (Hsa)
- mys (myospheroid): implicated via orthology, IEA based on Itgb6 (Mmu)
- Spn28B (Serpin 28B): implicated via orthology, IEA based on SERPINA1 (Hsa)
- CG33159 (uncharacterized protein): implicated via orthology, IEA based on Elane (Rno)
- smo (smoothened): implicated via orthology, IEA based on Smo (Mmu)
- Tl (Toll): implicated via orthology, IEA based on Tlr4 (Mmu)
- Spn43Aa (Serpin 43Aa): implicated via orthology, IEA based on SERPINA1 (Hsa)
- CG4332 (uncharacterized protein): implicated via orthology, IEA based on CLPTM1L (Hsa)
- mus81 (mus81): implicated via orthology, IEA based on Mus81 (Mmu)
- Jheh3 (Juvenile hormone epoxide hydrolase 3): implicated via orthology, IEA based on EPHX1 (Hsa)
- cact (cactus): implicated via orthology, IEA based on Nfkbia (Rno)
- sphe (spheroide): implicated via orthology, IEA based on Elane (Rno)
- Spn38F (Serpin 38F): implicated via orthology, IEA based on SERPINA1 (Hsa)
- CG9701 (uncharacterized protein): implicated via orthology, IEA based on Kl (Mmu)
- CtsL2 (Cathepsin L2): marker via orthology, IEA based on CTSS (Hsa)
- Pldn (Pallidin): implicated via orthology, IEA based on Bloc1s6 (Mmu)
- Nos (Nitric oxide synthase): marker via orthology, IEA based on Nos2 (Rno)
- Spn88Eb (Serpin 88Eb): implicated via orthology, IEA based on SERPINA1 (Hsa)
- nec (necrotic): implicated via orthology, IEA based on SERPINA1 (Hsa)
- HDAC1 (Histone deacetylase 1): marker via orthology, IEA based on Hdac2 (Rno)
- Jheh1 (Juvenile hormone epoxide hydrolase 1): implicated via orthology, IEA based on EPHX1 (Hsa)
- Spn28Db (Serpin 28Db): implicated via orthology, IEA based on SERPINA1 (Hsa)
- cnc (cap-n-collar): marker via orthology, IEA based on NFE2L2 (Hsa)
- Jra (Jun-related antigen): implicated via orthology, IEA based on Jun (Mmu)
- Spn28Dc (Serpin 28Dc): implicated via orthology, IEA based on SERPINA1 (Hsa)
- Spn31A (Serpin 31A): implicated via orthology, IEA based on SERPINA1 (Hsa)
- FucT6 (alpha1,6-fucosyltransferase): implicated via orthology, IEA based on Fut8 (Mmu)
- Ho (Heme oxygenase): implicated via orthology, IEA based on HMOX1 (Hsa)
- Spn28F (Serpin 28F): implicated via orthology, IEA based on SERPINA1 (Hsa)
- Spn47C (Serpin 47C): implicated via orthology, IEA based on SERPINA1 (Hsa)
- Spn53F (Serpin 53F): implicated via orthology, IEA based on SERPINA1 (Hsa)
- CG32271 (uncharacterized protein): implicated via orthology, IEA based on Elane (Rno)
- CG32354 (uncharacterized protein): marker via orthology, IEA based on SPINK5 (Hsa)

Identifier: DOID:9675
Synonyms: Centriacinar Emphysema; centriacinar emphysemas; Centrilobular Emphysema; centrilobular emphysemas; Focal Emphysema; focal emphysemas
Parent terms: is a chronic obstructive pulmonary disease; is a Emphysema
